# cilium movement involved in cell motility

Organism: Homo sapiens
Source: Harmonizome dataset GO Biological Process Annotations 2023
Set type: biological process
Association: gene-biological process associations from curated gene annotations
Measurement: association by literature curation

Genes (9):
- CFAP54 (cilia and flagella associated protein 54)
- DNAI3 (dynein axonemal intermediate chain 3)
- DRC4 (dynein regulatory complex subunit 4)
- RSPH9 (radial spoke head component 9)
- TEKT1 (tektin 1)
- TEKT2 (tektin 2)
- TEKT3 (tektin 3)
- TEKT4 (tektin 4)
- TEKT5 (tektin 5)

Link: http://amigo.geneontology.org/amigo/term/GO_0060294
